low-affinity nitrate transmembrane transporter activity
Arabidopsis thaliana, Gene Ontology annotations

Enables the transfer of nitrate ions (NO3-) from one side of a membrane to the other. In low-affinity transport the transporter is able to bind the solute only if it is present at very high concentrations.

Identifier: GO:0080054
Synonyms: low affinity nitrate transmembrane transporter activity
Parent terms: is a nitrate transmembrane transporter activity
Aspect: molecular function
Evidence codes: IDA direct assay; IEA electronic annotation

Genes annotated directly (7):
- AT1G72130 (Major facilitator superfamily protein): enables, IDA PMID:28743909
- NRT1.6 (nitrate transporter 1.6): enables, IDA PMID:19050168
- AT3G16180 (Major facilitator superfamily protein): enables, IDA PMID:24006285
- AT1G72140 (Major facilitator superfamily protein): enables, IDA PMID:28743909; IEA
- NRT1.7 (nitrate transporter 1.7): enables, IDA PMID:19734434
- AT1G22550 (Major facilitator superfamily protein): enables, IDA PMID:28743909; IEA
- AT1G52190 (Major facilitator superfamily protein): enables, IDA PMID:24006285

Genes annotated directly: enables, IEA (4):
- AT1G72125 (Major facilitator superfamily protein)
- AT1G72120 (Major facilitator superfamily protein)
- AT1G22570 (Major facilitator superfamily protein)
- AT1G22540 (Major facilitator superfamily protein)
